# endoribonuclease complex

Organism: Drosophila melanogaster
Source: Gene Ontology annotations
Aspect: cellular component
Evidence codes: IEA electronic annotation

A protein complex which is capable of endoribonuclease activity.

Genes annotated directly: part of, IEA (4):
Pop5 Rpp14a Rpp14b Rpp21

Further genes annotated to more specific terms (26):
rswl, Dcr-1, Dcr-2, cbc, Pop4, scu, drosha, Rpp20, DIP1, AGO2, Tsen54, r2d2, RNaseP:RNA, mldr, AGO1, RNaseMRP:RNA, Tsen2, blanks, Rpp30, pasha, CG32075, Rpp25, Pop1, loqs, Tsen34,
CG14805

Identifier: GO:1902555
Parent terms: is a endonuclease complex
Child terms with annotated genes: ribonuclease MRP complex (9); tRNA-intron endonuclease complex (4); ribonuclease P complex (13); RISC-loading complex (8); Las1 complex (1); rixosome complex (1); ribonuclease III complex (2)
